Organism: Homo sapiens
Source: Enrichr library ENCODE TF ChIP-seq 2015
Set type: target genes near binding peaks of a transcription factor in ChIP experiments
Resource: http://genome.ucsc.edu/ENCODE/downloads.html

Genes (1849):
SNORD61, TIGD1, ZBTB7A, H1-3, ANAPC16, LOC145783, SOD1, ESYT1, RPL39, CDKN1B, RFC1, TMSB4X, NUCLEOLIN, RECQL, CSNK1D, TUT1, B3GNT2, BRMS1L, LOC100130275, SFPQ, CLDND1, ZNF207, RGS1, DYNC1LI1, HOXC6,
MLEC, HMGXB3, TIMELESS, ZNF441, ZDHHC12, NARF, EXD1, SNORD76, CALM3, SLC3A2, H2BC11, MYL6B, TDG, HMGCL, CSNK2A1, SYT11, NUP155, SNORD54, ARIH2, TAF6L, PMAIP1, TXNDC11, CYP20A1, LOC100287944, LIPH,
SNORA17B, DYNC1H1, WDR4, TKFC, XPO1, MED22, SUGT1, ZBTB17, KHDRBS1, KDM5A, LOC100507373, ABHD5, COX14, ESCO2, RABIF, SAAL1, ARF6, SNORD2, CALU, MIR191, EIF3L, FADS1, CCNT1, SNORD38A, SNORA6,
SNORD77, CASP8AP2, DUSP22, LRRFIP2, LOC285972, PALM2AKAP2, DESI2, AKIRIN2, SLC16A1, POLR3D, ZBTB25, SNORD68, SART1, MAP3K5, KDM5C, EEF1D, CEBPA, FAM76B, LOC256880, RFX1, JUNB, TIFA, MYL6, BAG3, C11orf58,
ESCO1, CCT8, STMN1, TIMM9, NEMP1, LINC00273, BCL2A1, TMX1, RPS26, NDUFA7, VMAC, SLC25A46, RSRC2, LOC100506810, RRM1, PSMA3-AS1, MDM4, EIF2AK3, STKLD1, GNB1, PTGES3, DDAH2, IMPDH2, MRPS7, FXR1,
GOSR2, ACTR1A, ICOSLG, LMAN2L, INTS2, KRT36, GPR15, RPAP2, RMI1, PSMC4, SLC25A5-AS1, PRRC2C, IREB2, PPIL2, ITCH, LOC286190, SNORD28, NME7, SNORA48, PEX16, TOB2, MYD88, BAZ2A, DEPDC5, RO60,
SEPTIN2, SNORD12B, NDUFB11, THAP7-AS1, ZNF565, COQ10B, ARF1, LRRC70, METTL25B, DAPP1, ST7L, ATP5PO, HSPA8, AFF1, C14orf119, H4C9, AKIRIN2-AS1, PPP3CB, SHB, CEP95, MIR4273, TADA3, EIF2S1, H4C1, SNORD18A,
IDE, YARS1, ANAPC7, SNORD74, ESR2, HOXC5, RPL18A, MPV17L2, CCT4, RPLP1, MIS12, HDLBP, MIR632, APAF1, POFUT1, SOCS1, SLC25A10, SNRPD3, RPS15A, SNORD55, LOC100129250, EMG1, TLE4, REV3L, NCSTN,
LOC400604, SREBF1, CENPA, EIF3B, PPM1B, MLST8, DTL, COPZ1, RITA1, HIGD2A, NKIRAS1, POLR2A, SCAF1, RPL24, SNORD50B, CDK12, GAPDH, RBM10, NASP, ARIH2OS, RPL7L1, GPI, SIK3, IPO9, MTF2,
TRPT1, INO80C, H2AC15, SNORA10, PHF14, IPO7, FSAF1, ARID3B, SKA2, ICE1, RBM15, SESN2, FKBP2, UQCRH, RABAC1, ZNF703, RBMX, CDC42SE1, SNORD44, TTK, LOC100506746, HNRNPA2B1, LEMD3, RND1, UBN1,
RNF126, CZIB, RCSD1, SNORD60, USP48, GOLT1B, GNG2, GTF3C4, S100PBP, ATP5MG, NDE1, SAFB2, ERAL1, CALM1, CSTF2T, DNAJB11, PSMD11, FERMT3, MAZ, VPS33B, GPATCH2, C2orf68, KIF9, AP4M1, GNL3,
SNORA9, MARF1, NDST2, SNORA17A, SKP1, MIR1908, H2AC14, ANKRD40, YTHDF3, RPL27, NCAPD2, BHLHE40, ARSB, LOC440600, HOXC4, MSL2, SLCO5A1, SDHC, CAND1, LOC100129726, IFT80, TFRC, WDR55, KLHL18, STK17A,
CCNB1IP1, PPP2R2A, BROX, ASCC1, DDX3X, RPS3, HNRNPDL, MRPL30, RPL36AL, SLF2, ACTB, HGS, LRBA, PWWP2A, ORC2, SNORD36B, CDC25A, RPS2, RPSA, COPS3, ZNF687, QARS, RPLP0, CCDC97, CCNT2,
ZFP36, EFR3A, N4BP2, EGR3, ELL, GLIPR1, RSL24D1, CXCR4, PSMB8, VRK2, CYP51A1, ZNF524, NFYA, SUGCT, H2AC20, EXTL2, LIN7C, CAP1, GLG1, KMT2E-AS1, SRSF11, CBX4, PEAK1, FAF1, LRRC46,
PRKAG1, ZNF460, TBC1D12, EIF4A2, CLSPN, BATF, SYT14, ATP13A1, IL21R, IRAG2, B2M, ZNF282, PCMT1, HNRNPU, SLC35A4, RPL14, GPBP1L1, DSCAM, MIR3912, KDM3A, NDUFS3, PTPN22, RPL38, SNORA71D, ELP2,
ADAM17, CTNNA1, TARBP2, VANGL2, RPRD2, PELP1, NXF1, BLNK, PDCD2, DNA2, SON, TXNRD2, HDIP1, WASHC4, TK1, RPL19, STT3B, CCDC25, MIR3143, PABPC4, RPL31, SSBP4, LUC7L3, UPF2, TAF15,
EIF5, ARID4B, RBCK1, PHF19, HOMER1, HSPA5, RRM2, MARK2, NPTN, SNORD30, EYA3, COMT, CIRBP, CTNNB1, LOC644656, FRA10AC1, SLC2A3, ARK2N, FKBP5, MUS81, RHBDD3, SELENOI, G3BP1, RPS6, RHOV,
CDK6, H4C13, PCBP1, H2BC17, RPPH1, MTREX, CKS2, CARNMT1, JUN, RAD51AP1, LCP1, CD164, EPB41L5, RPL7A, SNORD15A, RNF121, MIR17, COX5B, SLC25A40, HNRNPAB, RLF, PNRC2, MEOX1, WNK1, TIPARP,
TMX2, TTC41P, CCDC77, AP3S1, H1-4, ST7, THAP7, SUFU, RAP1B, CTNND1, ZNF689, MIR4736, SPRY3, DGUOK, SNORA50C, DNAJB1, PDCD4, RPS8, GABPB1-IT1, ATP5IF1, VCPIP1, MAP3K8, SET, ANKRD34A, SLC52A2,
EPB41L4A-AS1, TRIM59, ANP32E, MLLT11, RPL12, WSB1, SFI1, SMCR8, ISY1-RAB43, DYRK1A, MED26, DBT, ITFG2, SETD1B, FLJ42351, EEF1G, APPL1, RANBP10, PHB2, LAP3, LOC100505761, MEX3B, LOC730091, CCNYL1, LOC344967,
LOC254128, UNK, CENPK, TRAM1, H2AZ1, PDE4DIP, RPL3, RPL22L1, E2F3, BORCS5, CNPY3, NCDN, JPT1, VASP, XPO4, ANXA4, PRMT5, HSPA4L, MDN1, MAPKAP1, DDX19B, PUM1, DNAJA1, TCTA, PCIF1,
RPS24, CRKL, MLLT6, BTF3L4, ANAPC1, PRPF40A, BRCC3, RPL10A, DERL1, SNORD45A, TRAPPC6B, SNORA44, LRCH4, PREPL, LOC100507086, TNFSF9, RNF169, ITSN2, RNF41, ACAP2, LRIF1, LTN1, ST8SIA4, SNORD36A, CCDC12,
LOC388796, HERPUD1, TLNRD1, OSGEP, HNRNPA3, SLAMF1, CD53, DHX29, DEDD2, BCHE, PRADC1, MARCKS, CIRBP-AS1, SLC5A3, KRIT1, HSP90AB1, ZNRD2, NACA, EED, FANK1, ZNF341, SINHCAF, OIP5, FBXO4, COPA,
CAPZA1, BIRC2, LRCH3, RNU11, WDR48, CDK17, SDE2, NKRF, MBD6, RUNX3, TBCC, LOC340544, NUDT16L1, ERCC6L2-AS1, SCARNA2, MRPL57, HNRNPC, SNORD49B, PFDN5, H2BC10, SLC38A1, LMNB1, MPDU1, PCK2, RNF151,
SSBP3, BLZF1, RASSF3, TERF2IP, H2AC21, WTAP, PRR11, UCHL5, GLO1, KRCC1, ZC3H15, CTR9, HMGCS1, PTMA, DALRD3, PPP1R15B, FBXO5, RAD50, CDKN1A, CADM1, SNORA16A, RPS28, CDC5L, MDC1, CCDC88A,
MACROH2A1, SS18, RPL5, LOC100129716, UBE2J1, ATXN2L, RERE, TTC32, SRGN, NOLC1, MIR638, TMCO1, TIGD5, ADGRF3, FAM53C, ASXL2, SKA3, CETN3, RPL9, DDX5, MARCKSL1, RNF26, RBM4, UBE2Z, PGBD4,
SNHG32, IRF2BPL, KDM4A, MYC, HAPSTR1, HIVEP2, CALR, ARHGDIB, INTS12, SLC9B1, POLDIP3, SLC20A1, SMAD4, RPL15, RBM14-RBM4, H2BC8, GAR1, TOP2A, HNRNPR, ACP2, MIR4738, RAF1, CGGBP1, MTMR6, RABGGTB,
SYNCRIP, NIF3L1, WDR75, MIR3184, KPNA2, MAP3K12, DDB1, SNHG15, PPME1, LMO4, RNU4ATAC, IL2RG, PCF11, RDH10, CBLL1, METAP2, SNORD45C, ARID4A, ICAM1, RAB33B, H3P6, USP15, DARS1, ERC1, FERRY3,
SRSF5, PTBP1, H2AC25, GSTCD, WDR74, RCOR3, GGPS1, H2BC12, H3-3B, MED1, SSBP2, SRSF10, TSPOAP1, IVD, SRP54, ARID5A, LSM14A, RTN4, H3C3, CISD2, TUBG1, ZNF827, KHNYN, RHOH, NOCT,
MRPL15, DRG1, GNPAT, RELCH, DNMT1, GBF1, LOH12CR2, SNORD12, MRPS6, YARS2, GUCD1, UCHL1, UFL1, INTS7, CFL1, ATF5, ORMDL2, CLCN3, U2SURP, MIR1204, PPWD1, OGT, DDX39A, MCM4, SOX4,
PIGV, HSP90B1, RWDD2B, TPI1P2, H2BC21, LOC100129361, H3C1, HNRNPA0, PRKDC, SLC39A9, PTAR1, CHCHD7, KRR1, LINC01465, FBXO42, KARS1, SNORA13, H2AC16, SF3B4, LRRC8B, ZFAND5, SNORD58A, DAZAP2, SARNP, RPL4,
TSG101, GET3, IL4I1, SPEN-AS1, RTRAF, EIF3A, SPRYD4, LOC100131234, EAPP, MBNL1, H4C8, KDM4B, SUPT16H, LOC100129961, UBE2L3, EIF3H, LOC100272228, YWHAE, TRIR, BIRC6, H2BC3, RBBP4, VKORC1, ACBD5, EIF4G3,
FOXA3, STAT3, IRF2, NEDD9, LOC100507266, INTS6, CBLN3, TRAF3IP2-AS1, ARMC5, RBBP6, MIR22HG, ZNF518A, PSMD12, INO80D, CHURC1-FNTB, TIAL1, MARCHF6, NUDT22, LOC80054, UBE2D3, PIGT, PTPN6, PHF21A, SNORD49A, TAF1,
MIR4734, BDNF-AS, CLTC, HERC4, AURKB, PGRMC2, SNRPG, SNHG6, MYBPC1, ELAVL2, POLR3GL, SMC4, ALG5, IKZF2, PEX11B, KHDC4, H3C12, BLK, DDX21, ZMYND8, C5orf24, RPL34, TXLNB, TRIM8, NRDC,
CSRNP2, MTCH1, LYN, C3orf38, ZC3H10, TP53, TAF13, HNRNPH1, DNAJB4, CSNK1E, PCNP, LOC100630918, TSLIG1, RBM39, MIR19A, RPL32, SNHG5, PCBP2, TUBD1, REEP4, UBE2D1, CPE, TOP1, MCM6, PTPN11,
CBX3, TMX2-CTNND1, FIBP, LRRC41, MTRFR, HM13, RPS20, ARF4, BZW1, PPP1R15A, CRLF3, TAOK1, SNORD29, INCA1, C15orf61, MIR4523, RBM14, CLDN12, NFYB, TSNAXIP1, MIR611, USP16, KBTBD4, DDX39B, H2BC7,
CREB1, GOPC, GPATCH8, LNX2, PLEK, NR2F1, RPL7, CPEB4, MAN2C1, TIMM44, LOC100289361, LAMTOR4, ISY1, EXOSC8, DENND4A, MSANTD2, METTL23, LOC100287559, MED10, PCMTD2, TOP3A, HNRNPL, STAT6, TIGD6, GNAI3,
ENY2, LRRC28, TIPRL, H3C7, PPCDC, TM9SF4, RETREG3, SNORA64, PLAG1, ACIN1, LTAP1, MRPS26, KIAA0319L, RPS19, MPC2, CCNG1, ZNF148, TXNIP, ZKSCAN2, URM1, SPTAN1, EIF4G2, NUBPL, TSC22D2, JUND,
CYB5B, ASH1L, CHURC1, RCC1, SP1, SAP30, RPS14, C10orf95, GABPB1, MNAT1, SNORD50A, EWSR1, H4C4, KLF7, ZNF143, LOC100289509, UBE2D2, MAPK6, LOC645676, PCDH10, GBA1, MBNL1-AS1, H2AZ2, NUDCD1, TRERF1,
IL2RB, STX18, LOC100133315, H2AC4, MFSD11, LDHA, NONO, LOC285456, CDK13, MIR4426, TXNDC12, UBE2I, RND3, SNORD43, XPO6, UBAP2L, ATP5MC3, SNHG9, ARFGEF2, EXOSC7, GADD45A, PRIM1, TTC17, UBAC2, MIR155,
SNRPA, LMNA, LOC283710, RPL13A, SF3B6, FBXL17, NDUFA11, KIAA1143, DNM1L, POLR1D, TMCC1, SYMPK, CMC4, SNORD12C, RPL35, ZCCHC3, ANKIB1, GLCCI1, PEX6, SWSAP1, ZNF770, RBM43, MYH9, STK40, GTF2A1,
WRAP53, RNF34, NR1H3, ASF1B, RPL41, ADPGK, SNORA61, RPS27, KCNQ1OT1, MIDN, RBM12B, SPG11, PPP4R3B, TSTD2, LOC100131060, OXCT1, RPL17, ARF3, UBL5, H2AC8, ELK3, PIAS4, GLYR1, PNRC1, INO80E,
KLHL11, HMG20A, RNF38, PCBP1-AS1, GTF2B, CD69, RPA2, UBXN1, ZNF491, MOB4, LDLR, EGR1, ZNF18, CAD, CCDC85B, H3C11, TUG1, SLC25A11, H2AC6, MGME1, CNBP, SIN3A, CACUL1, CDC7, U2AF1,
ZNF621, SLAMF7, RALY, TOPORS, ARPC4-TTLL3, KIF11, UHRF2, SDR39U1, CPNE1, CHAF1A, NABP1, BTAF1, H2AC12, AP2M1, ITPR1, PRR14L, SPEN, ASH2L, YME1L1, KLF6, DDX6, CCR1, SNX5, DDX17, CBX5,
MIR3175, GPATCH3, SPAG9, H2BC14, ADAMTS6, CCDC59, RBM12, DR1, DDX31, H4C12, SNORD26, PTPN1, CD79B, ROCK1P1, ZNF292, AFMID, PDE12, H2AC13, SNORD32A, BST2, GATAD2B, TSPYL4, MRPL53, SEPTIN7, OGA,
AMN1, CITED2, RPF1, RBM26-AS1, SNHG12, SLC30A7, USPL1, NFE2L1, ST7-OT4, TXNDC9, SLC44A2, JMJD6, SAMSN1, TSR1, DDN, RCHY1, TRA2B, MIR1292, VIRMA, MCM7, IKBIP, EPN1, NOP58, PBLD, TRPC4AP,
C6orf62, TMPO, ZFP36L2, CALM2, MITD1, ARPC5, MIR155HG, EIF4B, LOC282997, SREK1, PAXBP1, ARL16, SRSF2, ATP6V1D, RAD9B, RPS23, NDUFAF3, FADD, H3C4, DGKA, BAZ1B, TCF12, SETD5, BDP1, PPP6R3,
INPP5D, TBCCD1, LOC100190939, APEX1, CDKN2C, GBE1, PNN, ZBTB4, NFKBIZ, SNORD78, STX16-NPEPL1, FBXO24, LOC440944, USP45, HNRNPUL2, MEIS2, MIR484, DLG1, ATG12, SLC39A6, MCRS1, RBM12B-AS1, RPL27A, SP4, ARID2,
EPM2AIP1, LOC338739, C2CD3, SEH1L, AZIN1, DDIT3, UBAC2-AS1, PLEKHH3, EMC7, TUBA4B, MIR4515, STAT2, ISG20L2, MLLT3, LOC100128788, C8orf44, LOC100506668, RPL21, ERCC6L2, SUPT5H, CTDSP2, TUFT1, HMGB2, IVNS1ABP, IER5,
GDI2, BTBD1, PTP4A1, NDUFB5, LMAN2, YJU2, ZBTB37, CDK14, RPL35A, IRF4, APBB3, GPR183, PARP2, MORC2, MEMO1, MIR19B1, DDIT4, H2BC5, FUS, PABPC1, SCAF4, PAN2, MPLKIP, MIR3191, TMEM258,
SHMT2, GEMIN2, MIR3064, COPS7A, THAP2, H3-3A, SNORD46, FASN, BANP, PIGN, RC3H2, SNRPC, TGFB2, NOP16, MIRLET7I, MLLT10P1, RMC1, MIR423, C12orf57, SDCBP, EIF3D, PLAGL2, SAV1, KIF15, RPS6KB1,
SMCHD1, DGLUCY, ABCA5, PSMB5, LGALS1, RPL18, CSDE1, CCDC61, MIR3153, SPRED2, ARRDC3, USP39, MED19, CD44, RPL30, IER3, RNF10, PRMT6, GCSAM, PRDX1, SLC38A2, KIF1C, SELENOT, STX16, PTPN23,
EHD1, ATP5PF, SENP6, LMBR1L, ZNF581, CBX3P2, OARD1, PLAAT4, LOC100506012, USP3, LOC400027, CCR7, PRPF8, RAVER1, NEAT1, CGAS, MTCP1, KNTC1, RPL6, EIF4A1, ZBED5, CCAR2, MRPL10, CYCS, AGO3,
TTC23, ASXL1, EEF1A1, LASP1, LOC100507217, SNRNP200, DCAF6, MIR3188, ZNF317, TAMALIN, FEN1, LETMD1, ANAPC15, IRF2BP2, FBXO28, PIF1, MIR4522, TRPM7, PSMD6, RBM26, EEF2, H4C11, WDFY2, COIL, KAT6A,
PTPRCAP, DCAF8, TPT1, BCDIN3D, KIF20A, ZNFX1, TMEM18, NUP62, SURF4, RPS5, ARL6IP6, SYVN1, ACTG1, MEF2D, TTC9C, TUBGCP3, BUD13, RBM25, TCF25, TARBP1, PRH1-PRR4, ATXN7L3B, FAM168A, KXD1, TADA2A,
H2AX, MICAL1, LOC338799, XRN1, LOC254100, H2BC13, TLR2, CD48, YWHAH, MIR142, PTGIR, SNX15, STK38L, SNORD58B, MIR20A, RNF113A, WAPL, LOC100129387, DMC1, SYP, PEX2, GAS5, FUBP1, SIRT1, SNRPE,
JAG1, RPL13AP5, GLMN, H2BC26, MIR659, CCNC, KIAA0586, DDX54, RIOK2, NDUFAF7, LOC729013, SPTSSA, TUBGCP4, MIR17HG, HAS3, RNU12, STOML1, C11ORF48, FAM89B, SNHG7, WBP1, DNM2, SNHG1, SNORA7A, CTDSP1,
CLK1, H2BC15, CEBPZ, UBC, PPP2R3C, SRSF1, H4C2, PNP, ODC1, WDR26, IFI16, EFCAB14, RPS10-NUDT3, DERL2, CNOT2, NOP56, KLF10, GART, ITPRIPL1, TRIP4, HMGB1, PRKCE, LRCH1, RGS16, NUFIP2,
SRRM2, PPIL3, SNRPB, MTHFS, LOC645431, HNRNPH3, H3C10, DIPK2A, PSMA6, H2BC4, TRIAP1, ST7-AS1, ACTMAP, HLA-E, LSM4, RPS10, RGL1, UBE2V2, H2BC9, DCP2, LRSAM1, C2orf69, MEIS1, NFX1, PNISR,
TANK, EDEM2, NCBP1, NUP58, HNRNPA1P10, MIR21, SNORA78, ZNF2, LOC728558, FBXO38, MRPL51, H4C3, PCYT1A, NPM1, AIDA, MORF4L2, TOB1, SRSF3, NUP214, SAT1, H2AC7, MCTS1, AAK1, COX20, CANX,
CUL1, SUB1, UQCC1, MBD1, UBE2S, ZNHIT6, MBD3, PLK4, TUBA1A, FBXL6, MIR4754, RAP2B, ZRANB2, CLASP1, CASC3, SLTM, RPL13, FNBP4, SNORD27, CAPRIN1, FUT8, IARS2, TMEM150A, PROSER1, ERBIN,
MAT2A, TUBA4A, RPS7, ZNF644, RPS3A, STAT1, MRPL47, MSH6, WLS, AGPAT5, ETNK1, KLF16, HSPA4, MIR4505, LOC100131564, NAP1L1, MBNL2, CLHC1, SLC25A3, APOLD1, TUBA1B, FLJ13224, SLC39A10, FIZ1, GNRHR2,
SNORD16, LIAS, MYLIP, AMD1, USP1, PBRM1, TERC, KMT2E, SNORD24, SLC30A6, DLEU1, EOLA2, LDHB, HNRNPUL2-BSCL2, TNPO3, CD83, MED7, H4C6, MIR181A2HG, LOC100289511, ERRFI1, BNIP3L, SRSF6, VCP, HIVEP1,
GTF2I, CEP350, LOC100128191, CAMKMT, TPP2, H3C8, GALNT10, RRAS, EMSY, ZSCAN29, H4C16, PVT1, ZFAS1, EPC1, ACAA1, MDM2, ARID1B, BRD8, KLHL9, ERI2, RNF167, SF3B3, DBF4, ZFC3H1, GPATCH4,
PRR29, SNORA57, PRPF38B, RNF4, NECAP1, TMEM69, OAZ1, MIR18A, EPCIP-AS1, SNHG3, H1-10-AS1, C21orf91, CALCRL, RHOA, EXOSC6, MEPCE, BEST4, RBL1, CCND2, UQCC3, EXT1, GATC, TLE3, METTL25, WDR81,
SPATA17, CSKMT, CLK2, H1-10, ZC3H6, ACACA, H1-2, SMARCA2, MIR3917, IRF1, SAP18, RBM8A, RPS9, AFG3L2, OSBPL8, RPL23, ZBTB10, TMBIM6, CEP20, ZNF146, CDC37L1, SNORD101, H2AC11, SLC7A11, NCOA3,
ZFP36L1, RBX1, BOD1L1, TBPL1, MTCH2, NFKBIA, THAP6, MIR636, EIF4G1, PPP1R12A, FAF2, JMJD8, NIPA2, SND1, ATF7IP, SAFB, AP2A1, ENOPH1, MIR320A, RPS27A, RPS4X, ARL6IP1, RNPS1, TUBA1C, HES1,
UGGT1, MCRIP2, ASF1A, MEGF8, RBPJ, TTI2, APOM, H2AC17, ERH, EIF4E2, NDUFC1, NFAT5, NDUFA1, MIR5047, OAZ2, IBTK, PRORP, GCDH, TNPO2, GGA1, CD74, DRC8, CELSR2, C8orf44-SGK3, TESPA1,
CDK4, RAB5B, SNORD25, CHD4, HBS1L, SNORD75, SNRPB2, ZNF512, MIR4466, MCL1, BCLAF1, ACTR3, SLC25A5, MIR425, PRP4K, HNRNPA1, RPL17-C18orf32, CCNL1, PHIP, SRSF7, RPL36, SGSM2, ZBTB1, STK35, ZNF24,
MIR1538, ATAD2B, WDR54, KCNQ5, ZNF3, TRAF7, ZWILCH, SLC9A1, PRR14, SNORD48, LRRC40, VPS29, CUL5, PATZ1, ATXN7L2, MASTL, YWHAH-AS1, SNORA21, MYO1G, WDR5B, MIR3190, RCE1, CBX6, APLP1, LOC100506686,
SEC24C, ZNF580, ZCWPW1, BPGM, PAPOLG, SNHG29, RIC8B, HIRIP3, PPP3CC, RDH11, P4HA1, CHD2, TIPARP-AS1, PFN1, PCNA-AS1, DMTF1, IBA57, GABPA, PRDX2, EIF1, SNX2, ATAD2, RPS15, TMEM62, GGA3,
BTG1, SNORD104, RABEP2, GPAT4, HNRNPK, ARPC4, RPL37A, KICS2, MAPK1IP1L, IMP3, EIF5B, ZDHHC3, RPL21P28, NUSAP1, SNORD110, ARL14EP, RPL11, SNORA80B, ID2, CSRP1, MIR3652, TBC1D5, MALAT1, CSE1L, NSRP1,
RPS16, CEP57, CNPY2, TMSB10, H3C2, MIR92A1, HEXIM1, ZC3HAV1, MESD, CCT7, TMEM179B, PPIB, LARP4, DUSP2, RPL37, NRAS, CSTF3, RPS12, LOC100507032, FMNL3, MGAT2, MLH1, SPHK2, PPFIBP1, MRPS16,
TMEM209, LOC81691, NAA15, DAD1, CRK, COG4, NHLRC3, POMP, SPIB, H1-5, INHBE, INTS6L, H4C5, NR2F1-AS1, RPL29, PAFAH1B2, MARS1, TAF12, SNORA3A, LOC100506649, LPIN1, CDK8, GPR18, KAT7

Set: KAT2A GM12878 hg19
